# RAS pathway related proteins

Organism: Homo sapiens
Source: Human Protein Atlas

Genes (235):
KDR, FGF3, NTF4, PDGFRB, FLT4, ANGPT2, RGL2, PLA2G6, PLA2G2E, CSF1R, RALGAPA1, FGF21, FGFR2, GNG4, STK4, GAB2, ABL1, NGF, RAB5B, FOXO4, PLA2G12A, AKT3, CALML6, GRB2, SHC3,
ZAP70, FGF2, FGF10, CALML4, PRKACB, PLA2G10, KRAS, SOS2, KITLG, PIK3R3, INSR, AFDN, EFNA2, KSR1, EFNA3, PLAAT2, CALM1, RAF1, CALML3, PAK1, FGF4, TIAM1, LAT, SHC1, BRAP,
TEK, RASGRF1, RAC3, ABL2, GNG11, FGFR3, GNG3, HTR7, RIN1, PLA2G4D, AKT2, RRAS2, GNB1, MRAS, RASAL1, ETS1, SYNGAP1, GRIN1, RAPGEF5, PDGFA, GNGT1, IKBKG, GNG5, NTRK1, GNG12,
PAK6, FASLG, PTPN11, IKBKB, FGFR4, GNG2, BDNF, PLCE1, EPHA2, ARF6, CDC42, NGFR, MAP2K1, CALM3, REL, RALGAPB, NRAS, CHUK, PAK2, IGF1, GRIN2B, PIK3CB, ELK1, ANGPT4, PIK3CA,
FGF1, PLA2G2F, PLA2G2C, VEGFC, INS, PLA2G2A, FGF20, PIK3CD, RASSF5, FGF23, HRAS, JMJD7-PLA2G4B, HGF, VEGFB, RASA2, MAP2K2, CSF1, PLD2, EGFR, BAD, NTF3, RASA4B, PGF, PDGFB, BCL2L1,
GNG10, RASA4, PLA1A, RALBP1, TBK1, PLCG1, ETS2, PIK3R2, MAPK3, NTRK2, RASGRP3, TGFA, VEGFD, MAPK1, ANGPT1, PRKCA, SHC4, FLT1, PAK3, EGF, RALA, PDGFRA, FGF16, SHOC2, RALGDS,
MET, PLAAT3, PLA2G2D, PDGFD, GNB2, GNG8, PLA2G5, FGF9, MAPK8, MAPK9, FGF19, RHOA, IGF1R, GNGT2, RASGRP4, NF1, PRKCB, RASSF1, RELA, AKT1, GNB5, PIK3R1, GAB1, PDGFC, PRKACA,
FGFR1, RAP1A, RASGRP2, RAB5C, PLA2G4F, PLA2G4B, RALGAPA2, PLA2G3, RASA1, RASAL3, RASAL2, IGF2, PLA2G4A, FLT3, RAP1B, EFNA5, FLT3LG, FGF17, GRIN2A, GNG7, EXOC2, RGL1, RALB, PAK5, CALML5,
VEGFA, SHC2, RAC2, PAK4, EFNA4, SOS1, FGF6, FGF7, FGF22, RAC1, NFKB1, KIT, GNG13, GNB3, PLA2G1B, PRKCG, EFNA1, CALM2, PLA2G12B, MAPK10, RASGRP1, FGF5, PLA2G4C, RAB5A, PRKACG,
RASA3, PLCG2, FGF8, PLD1, FGF18, KSR2, GNB4, RRAS, RASGRF2, PLA2G4E
